microRNA set: ACP6
Species: Homo sapiens
Database: miEAA, miRTarBase mature

microRNAs (23):
- hsa-miR-4295
- hsa-miR-3666
- hsa-miR-3135b
- hsa-miR-130a-3p
- hsa-miR-106a-3p
- hsa-miR-130b-3p
- hsa-miR-301b-3p
- hsa-miR-183-5p
- hsa-miR-454-3p
- hsa-miR-564
- hsa-miR-744-3p
- hsa-miR-4284
- hsa-miR-122-5p
- hsa-miR-4423-5p
- hsa-miR-301a-3p
- hsa-miR-4430
- hsa-miR-24-3p
- hsa-miR-8057
- hsa-miR-504-3p
- hsa-miR-5197-5p
- hsa-miR-3652
- hsa-miR-124-3p
- hsa-miR-6501-5p
